# positive regulation of SREBP signaling pathway

Organism: Drosophila melanogaster
Source: Gene Ontology annotations
Aspect: biological process
Evidence codes: IEA electronic annotation

Any process that activates or increases the frequency, rate or extent of the SREBP signaling pathway.

Genes annotated directly (1):
- CG15643 (uncharacterized protein): involved in, IEA

Identifier: GO:2000640
Synonyms: positive regulation of SREBP-mediated signaling pathway; positive regulation of SREBP-mediated signalling pathway
Parent terms: is a positive regulation of intracellular signal transduction; is a regulation of SREBP signaling pathway
Regulates: positively regulates SREBP signaling pathway
